WHIMS
Homo sapiens, Enrichr library Rare Diseases AutoRIF ARCHS4 Predictions

Set type: genes associated with a disease
Resource: https://amp.pharm.mssm.edu/geneshot/

Genes (200):
ABCD1, ACADVL, ACP2, ACTN4, ADAM15, AGPAT2, AKT1, AKT1S1, AMDHD2, ANAPC2, ANXA11, AP1B1, AP5B1, APH1A, APLP2, ARAP1, ARHGEF11, ARHGEF16, ARHGEF2, ATP1A1, B3GNT3, B4GALT5, BCL3, BSG, CANT1,
CAPN1, CAPNS1, CAPZB, CDC42BPB, CEBPB, CENPB, CHMP1A, CHMP4B, CLCN7, CLDN7, CLPTM1, CLUH, CNOT12, CORO1B, CREG1, CSF1, CTDSP1, CTSD, CTSZ, DNAJC5, DNM2, DPP7, EFHD2, EHBP1L1, EHD1,
ELF4, ELL, ELMO3, EPS8L2, ERF, ESRRA, FBRS, FCGRT, FLII, FOSL2, FURIN, GAA, GAK, GANAB, GIPC1, GNAI2, GNB2, GNS, GPR107, GRINA, GRN, HEXB, HLA-A, IFNGR2, IL13RA1,
INF2, INPPL1, INTS1, IRAK1, ISY1-RAB43, JUP, KCNQ1, KIAA2013, LAMP1, LASP1, LGALS3BP, LGALS4, LMNA, LRP10, LRP5, LSR, MAN1B1, MAN2B1, MAP3K11, MAPK13, MAPKAPK2, MARK2, MGAT1, MGAT4B, MINK1,
MISP, MOGS, MVP, MYH14, MYO1C, MYO1D, MYO9B, NAGLU, NBL1, NECTIN2, NELFB, NFE2L1, NFKB2, NHSL3, NIBAN2, NINJ1, NUCB1, OGDH, OGFR, OS9, P4HB, PACSIN2, PCNX3, PFKFB3, PGAP6,
PKP3, PLCB3, PLEKHM2, PLXNB2, PNPLA6, PRKCD, PRKCSH, PRSS8, PSAP, PTPA, PXN, RAB1B, RAB20, RAB35, RAB5C, RELB, RER1, RPS6KA4, RUSF1, RXRA, SBNO2, SCAF1, SDF4, SEC61A1, SECTM1,
SEPTIN9, SERINC2, SIRPA, SLC15A3, SLC16A3, SLC38A10, SLC39A7, SLC4A2, SMG5, SPINT1, SQOR, SQSTM1, SRC, SSH3, ST14, SURF4, TAOK2, TBC1D2B, TCIRG1, TFE3, TICAM1, TMBIM1, TMEM127, TMEM214, TMEM259,
TMEM54, TMEM63B, TNFAIP2, TNFRSF14, TNFRSF1A, TNIP1, TOM1, TPCN1, TPD52L2, TRAF7, TRIM25, TRIP10, TSPAN4, TYMP, UNC93B1, UPF1, USF2, VASP, VIPR1, VPS37C, WDR1, WDR81, ZC3H12A, ZDHHC5, ZNF865
